Set: nuclear polyadenylation-dependent tRNA catabolic process
Species: Homo sapiens
Database: Harmonizome dataset GO Biological Process Annotations 2023
Description: The chemical reactions and pathways occurring in the nucleus and resulting in the breakdown of an aberrant or incorrectly modified transfer RNA (tRNA) molecule, initiated by the enzymatic addition of a sequence of adenylyl residues (polyadenylation) at the 3' end the target tRNA. (Gene Ontology, GO_0071038)
Link: http://amigo.geneontology.org/amigo/term/GO_0071038
Set type: biological process
Association: gene-biological process associations from curated gene annotations
Measurement: association by literature curation

Genes (7):
- EXOSC10 (exosome component 10)
- EXOSC2 (exosome component 2)
- EXOSC3 (exosome component 3)
- EXOSC7 (exosome component 7)
- EXOSC8 (exosome component 8)
- EXOSC9 (exosome component 9)
- ZCCHC7 (zinc finger CCHC-type containing 7)
